VSTM1 (Homo sapiens): relations recorded in curated interaction databases

VSTM1 interacts with ABCB7 (BioGRID) [PMID 33961781]; ACOT8 (BioGRID) [PMID 33961781]; ADGRG3 (IntAct/BioGRID) [PMID 32296183]; APH1B (IntAct/BioGRID) [PMID 32296183]; AQP6 (IntAct/BioGRID) [PMID 32296183]; ARL13B (IntAct/BioGRID) [PMID 32296183]; ATP13A1 (BioGRID) [PMID 33961781]; CD53 (IntAct/BioGRID) [PMID 32296183]; CERS6 (BioGRID) [PMID 33961781]; CLDN7 (IntAct/BioGRID) [PMID 32296183]; CLDN9 (IntAct/BioGRID) [PMID 32296183]; CLEC10A (IntAct/BioGRID) [PMID 32296183]; COQ9 (IntAct/BioGRID) [PMID 32296183]; EMC1 (BioGRID) [PMID 33961781]; ERGIC3 (IntAct/BioGRID) [PMID 32296183]; FADS1 (BioGRID) [PMID 33961781]; FASTKD1 (BioGRID) [PMID 33961781]; FATE1 (IntAct/BioGRID) [PMID 32296183]; FBXO2 (IntAct/BioGRID) [PMID 32296183]; FCGR1A (IntAct/BioGRID) [PMID 32296183]; FNDC9 (IntAct/BioGRID) [PMID 32296183]; GJB5 (IntAct/BioGRID) [PMID 32296183]; GOLGA5 (BioGRID) [PMID 33961781]; GOLM1 (IntAct/BioGRID) [PMID 32296183]; GPX8 (IntAct/BioGRID) [PMID 32296183].
VSTM1 interacts with HCST (IntAct/BioGRID) [PMID 32296183]; HEATR1 (BioGRID) [PMID 33961781]; HKDC1 (BioGRID) [PMID 33961781]; INTS7 (BioGRID) [PMID 33961781]; KCNJ6 (IntAct/BioGRID) [PMID 32296183]; KIDINS220 (BioGRID) [PMID 33961781]; LAMP1 (IntAct/BioGRID) [PMID 32296183]; LGALS3 (BioGRID) [PMID 33961781]; LMNA (BioGRID) [PMID 24623722]; LRRC4C (IntAct/BioGRID) [PMID 32296183]; MAGT1 (BioGRID) [PMID 33961781]; MANSC1 (IntAct/BioGRID) [PMID 32296183]; MFSD4B (IntAct/BioGRID) [PMID 32296183]; MRM1 (IntAct/BioGRID) [PMID 32296183]; MROH1 (BioGRID) [PMID 33961781]; OPA3 (BioGRID) [PMID 33961781]; ORC4 (BioGRID) [PMID 33961781]; PLPP2 (IntAct/BioGRID) [PMID 32296183]; RAB35 (BioGRID) [PMID 33961781]; SLC7A1 (BioGRID) [PMID 33961781]; SLC7A3 (BioGRID) [PMID 33961781]; STEAP2 (BioGRID) [PMID 33961781]; STMN4 (IntAct/BioGRID) [PMID 32296183]; TMEM248 (IntAct/BioGRID) [PMID 32296183]; TNPO3 (BioGRID) [PMID 33961781].
VSTM1 interacts with XPO5 (BioGRID) [PMID 33961781]; XPO7 (BioGRID) [PMID 33961781]; XPR1 (BioGRID) [PMID 33961781]; ZDHHC18 (BioGRID) [PMID 33961781].